# 3',5'-nucleotide bisphosphate phosphatase activity

Organism: Homo sapiens
Source: Gene Ontology annotations
Aspect: molecular function
Evidence codes: IEA electronic annotation; ISS sequence or structural similarity

Catalysis of the reaction: 3',5'-nucleoside bisphosphate + H20 = 5'-nucleoside monophosphate + phosphate.

Genes annotated directly (1):
- BPNT2 (3'(2'), 5'-bisphosphate nucleotidase 2): enables, ISS; IEA

Identifier: GO:0097657
Parent terms: is a phosphatase activity
